# ornithine decarboxylase activity

Organism: Saccharomyces cerevisiae S288C
Source: Gene Ontology annotations
Aspect: molecular function
Evidence codes: EXP inferred from experiment; IBA biological aspect of ancestor; IDA direct assay; IEA electronic annotation; RCA reviewed computational analysis

Catalysis of the reaction: L-ornithine + H+ = CO2 + putrescine.

Genes annotated directly (1):
- SPE1 (ornithine decarboxylase SPE1): enables, IDA PMID:2681188; EXP PMID:6795198; IEA; IBA; 2 more

Identifier: GO:0004586
Parent terms: is a carboxy-lyase activity
